H3K36me3_Adult Kidney
Homo sapiens, Harmonizome dataset Roadmap Epigenomics Histone Modification Site Profiles

Set type: histone modification site profile
Association: gene-histone modification site profile associations by modification of histone near gene in cell or tissue
Measurement: histone DNA-binding by ChIP-seq

Genes (189):
SNORD22, MIR21, SNORD105B, HNRNPA1P10, CD27, LOC100130880, PLA2G4B, TIMM8B, MIR3136, CYCSP52, POLR1H, SNORA55, RPL18, MIR328, POMGNT1, SNORD87, SUPT7L, RPL30, SNORD33, MIR4742, EXOSC4, MGAT5, MIR30C1, SNORD88A, MIR23AHG,
SNORD100, MVP, MIR3130-1, SNORA70G, MIR877, ZBED10P, FLJ45513, PTH1R, MIR4653, MIR302B, MIR4685, ORMDL2, PCDHGA11, MIR22, ARV1, SNORD138, OR10AD1, SNORD66, DSTNP2, MIR4292, SNORA57, RRP8, OGG1, TMEM120A, DDX56,
SNORA53, N4BP2L2-IT2, TP53TG5, MIR24-2, SNORD29, FAM174C, KRT10-AS1, ZNF622, MIR302C, SEMA4G, SNORD124, SNORD30, SNORA10, MIR4718, R3HDM2, MIR4691, SCARNA11, MIR3130-2, PPIP5K2, TCP10L, MIR3685, TTC13, SNORA56, SNORA33, SNORD88B,
HYAL3, SNORD119, PTPN6, CSKMT, MIR4657, LOC441204, MIR367, ATP6V1D, ARF4, SLC4A1AP, MIR4667, SNORD15B, SNORD35A, SNORA66, MIR27A, ZNF490, LOC100505716, FLJ12825, MPHOSPH9, ZMAT2, UTP14C, LOC100507651, TAF10, MIR455, BANF1,
MIR641, TMEM234, MIR4473, HOXA5, MIR221, EDC4, CHML, GHRLOS, ISCU, SF3B4, LINC00102, ZNF791, USP21, POU5F1P4, CUL9, MIR23A, MIR4676, SNORD83B, DENND2A, SP2, MIR548D1, SBF2, MIR4458, SDHD, UCP3,
SNORD102, MIR4530, MIR374B, SNORD103C, SNORD58C, MIR374C, MIR4672, SIPA1L2, PCCA, GGT7, MIRLET7F1, PIK3CB, ID2, EIF3I, SNORA64, SNORD34, TMEM147, SPHK2, LOC100506469, MIR421, MIR567, KLRA1P, SCARNA7, ILK, MIR548K,
SNORA74B, SNORA25, CNOT2, MIR302D, ZNRD2, HMCES, ZNHIT2, MIR4680, HOXA3, KDM6B, LOC100129361, MIR4517, MIR1913, DYNLT4, FKSG29, KTI12, DYRK1B, DDAH2, MIR4777, MIR4711, UGT1A3, MIR4677, HPR, EIF1AD, SNORD11B,
MIR3115, SNORD7, SPAG5-AS1, NAA80, SARNP, SNORD31, HOXB3, PDZD2, NCOA1, TIMMDC1, SNORD97, MIR302A, LOC100129034, MIR4712
